Organism: Xenopus laevis
Source: Alliance of Genome Resources disease annotations
Evidence codes: IEA electronic annotation

Associated genes (2):
- smad2.S (SMAD family member 2 S homeolog): implicated via orthology, IEA based on SMAD2 (Hsa)
- smad2.L (SMAD family member 2 L homeolog): implicated via orthology, IEA based on SMAD2 (Hsa)

Disease: dermoid cyst of ovary
A dermoid cyst that is located in the ovary.
Identifier: DOID:5117
Synonyms: dermoid cyst; ovarian dermoid cyst; ovarian teratoma
Parent terms: is a ovarian benign neoplasm; is a dermoid cyst
